Organism: Xenopus tropicalis
Source: Alliance of Genome Resources disease annotations
Evidence codes: IEA electronic annotation

Associated genes (1):
- twist1 (twist family bHLH transcription factor 1): implicated via orthology, IEA based on TWIST2 (Hsa)

Disease: Barber-Say syndrome
A syndrome characterized by d by the association of excessive hair growth (hypertrichosis), papery thin and fragile (atrophic) skin, outward turned eyelids (ectropion) and a large mouth (macrostomia). It is that has material basis in heterozygous mutation in the TWIST2 gene on chromosome 2q37.
Identifier: DOID:0060549
Synonyms: BBRSAY; BSS; hypertrichosis, atrophic skin, ectropion, and macrostomia
Parent terms: is a syndrome; is a hypertrichosis; is a eyelid disease; is a Skin Abnormalities; is a Hypertelorism; is a Hirsutism; is a Macrostomia
